# positive regulation of blood vessel remodeling

Organism: Homo sapiens
Source: Gene Ontology annotations
Aspect: biological process
Evidence codes: IDA direct assay; ISS sequence or structural similarity

Any process that activates or increases the frequency, rate or extent of blood vessel remodeling.

Genes annotated directly (2):
- HRG (histidine rich glycoprotein): involved in, IDA PMID:21215706
- TMBIM1 (transmembrane BAX inhibitor motif containing 1): involved in, ISS (occurs in aorta wall)

Further genes annotated to more specific terms (4):
MIR143, MIR17, MIR20A, MIR27B

Identifier: GO:2000504
Synonyms: positive regulation of blood vessel remodelling
Parent terms: is a positive regulation of tissue remodeling; is a regulation of blood vessel remodeling
Regulates: positively regulates blood vessel remodeling
Child terms with annotated genes: positive regulation of pulmonary blood vessel remodeling (4)
